# tRNA (guanine(46)-N7)-methyltransferase activity

Organism: Bos taurus
Source: Gene Ontology annotations
Aspect: molecular function
Evidence codes: IBA biological aspect of ancestor; IEA electronic annotation; ISS sequence or structural similarity

Catalysis of the reaction: guanosine46 in tRNA + S-adenosyl-L-methionine = N7-methylguanosine46 in tRNA + S-adenosyl-L-homocysteine.

Genes annotated directly (1):
- METTL1 (methyltransferase 1, tRNA methylguanosine): enables, IEA; ISS; IBA

Identifier: GO:0008176
Synonyms: tRNA (guanine(46)-N7-)-methyltransferase activity; tRNA (guanosine(46)-N(7))-methyltransferase activity; tRNA (guanosine(46)-N7)-methyltransferase activity; tRNA (guanosine(46)-N7-)-methyltransferase activity
Parent terms: is a tRNA (guanine) methyltransferase activity
